Organism: Homo sapiens
Source: Enrichr library Transcription Factor PPIs
Set type: proteins that physically interact with the named protein or belong to its complex

Genes (19):
- ACTC1 (actin alpha cardiac muscle 1)
- APP (amyloid beta precursor protein)
- CDCA3 (cell division cycle associated 3)
- CDK4 (cyclin dependent kinase 4)
- CDK6 (cyclin dependent kinase 6)
- CHD4 (chromodomain helicase DNA binding protein 4)
- HDAC1 (histone deacetylase 1)
- MBD3 (methyl-CpG binding domain protein 3)
- MTA1 (metastasis associated 1)
- MTA2 (metastasis associated 1 family member 2)
- NR2F1 (nuclear receptor subfamily 2 group F member 1)
- NR2F2 (nuclear receptor subfamily 2 group F member 2)
- PIAS3 (protein inhibitor of activated STAT 3)
- SIRT1 (sirtuin 1)
- SIRT3 (sirtuin 3)
- SUMO2 (small ubiquitin like modifier 2)
- SUMO3 (small ubiquitin like modifier 3)
- UBC (ubiquitin C)
- YME1L1 (YME1 like 1 ATPase)

Gene set: BCL11A
